human papillomavirus 47: curated Gene Ontology annotations
Source: UniProt-GOA
Evidence codes: ISS sequence or structural similarity

host cell cytoplasm (cellular component, GO:0030430)
- E4 (Protein E4): located in, ISS

host cell nucleus (cellular component, GO:0042025)
- P0DOD5 (Protein E8^E2C): located in, ISS
- E4: located in, ISS
